Gene set: YOUTHFUL APPEARANCE (SELF-REPORTED)
Species: Homo sapiens
Database: Enrichr library GWAS Catalog 2025
Set type: genes mapped to variants associated with a trait
Resource: https://www.ebi.ac.uk/gwas

Genes (69):
- AKAP12 (A-kinase anchoring protein 12)
- ARAP2 (ArfGAP with RhoGAP domain, ankyrin repeat and PH domain 2)
- ARL15 (ARF like GTPase 15)
- ATG5 (autophagy related 5)
- BNC2 (basonuclin zinc finger protein 2)
- BRD1 (bromodomain containing 1)
- C2 (complement C2)
- CBX8 (chromobox 8)
- CDC42EP3 (CDC42 effector protein 3)
- CELF1 (CUGBP Elav-like family member 1)
- CEP112 (centrosomal protein 112)
- CHCHD6 (coiled-coil-helix-coiled-coil-helix domain containing 6)
- CHRNA5 (cholinergic receptor nicotinic alpha 5 subunit)
- CLEC18C (C-type lectin domain family 18 member C)
- DOCK8 (dedicator of cytokinesis 8)
- EFEMP1 (EGF-like fibulin extracellular matrix protein 1)
- EIF2B2 (eukaryotic translation initiation factor 2B subunit beta)
- FADS1 (fatty acid desaturase 1)
- FLACC1 (flagellum associated containing coiled-coil domains 1)
- FMN1 (formin 1)
- FRYL (FRY like transcription coactivator)
- GSDMC (gasdermin C)
- HLA-A (major histocompatibility complex, class I, A)
- HMGA2 (high mobility group AT-hook 2)
- IRF4 (interferon regulatory factor 4)
- JAZF1 (JAZF zinc finger 1)
- KITLG (KIT ligand)
- KLHL6 (kelch like family member 6)
- LCORL (ligand dependent nuclear receptor corepressor like)
- LHX1 (LIM homeobox 1)
- LIMK1 (LIM domain kinase 1)
- LOX (lysyl oxidase)
- LOXL1 (lysyl oxidase like 1)
- MAP3K1 (mitogen-activated protein kinase kinase kinase 1)
- MC1R (melanocortin 1 receptor)
- MEMO1 (mediator of cell motility 1)
- MFAP4 (microfibril associated protein 4)
- MKLN1 (muskelin 1)
- MROH9 (maestro heat like repeat family member 9)
- NAT2 (N-acetyltransferase 2)
- NDFIP2 (Nedd4 family interacting protein 2)
- NFIC (nuclear factor I C)
- NUCB2 (nucleobindin 2)
- P4HA2 (prolyl 4-hydroxylase subunit alpha 2)
- PAX3 (paired box 3)
- PCMTD1 (protein-L-isoaspartate (D-aspartate) O-methyltransferase domain containing 1)
- PKP1 (plakophilin 1)
- PPARG (peroxisome proliferator activated receptor gamma)
- PREP (prolyl endopeptidase)
- RAD52 (RAD52 DNA repair protein)
- RALY (RALY heterogeneous nuclear ribonucleoprotein)
- REEP3 (receptor accessory protein 3)
- RHOA (ras homolog family member A)
- RNLS (renalase, FAD dependent amine oxidase)
- RUNX2 (RUNX family transcription factor 2)
- SBF2 (SET binding factor 2)
- SEMA4D (semaphorin 4D)
- SLC39A8 (solute carrier family 39 member 8)
- SLC45A1 (solute carrier family 45 member 1)
- SLC45A2 (solute carrier family 45 member 2)
- SRPK2 (SRSF protein kinase 2)
- SYNE2 (spectrin repeat containing nuclear envelope protein 2)
- TIPARP (TCDD inducible poly(ADP-ribose) polymerase)
- TRPS1 (transcriptional repressor GATA binding 1)
- TWIST2 (twist family bHLH transcription factor 2)
- UBN1 (ubinuclein 1)
- WNT10A (Wnt family member 10A)
- ZBTB20 (zinc finger and BTB domain containing 20)
- ZHX3 (zinc fingers and homeoboxes 3)
